Disease: respiratory compensation
Species: Homo sapiens
Database: DisGeNET, all sources
UMLS: C0748351
Class: Disease or Syndrome

Score below 0.1, mostly text-mined (7):
OPN1LW, CRCP, RAB11FIP1, MICE, REL, SIT1, DDX41
